Organism: Homo sapiens
Source: DSigDB
Evidence: ChEMBL activity

Targets (11):
- ATAD5 (ATPase family AAA domain containing 5): Potency 8196.1 nM
- CYP2C19 (cytochrome P450 family 2 subfamily C member 19): Potency 7943.3 nM
- CYP2C9 (cytochrome P450 family 2 subfamily C member 9): Potency 10000.0 nM
- EHMT2 (euchromatic histone lysine methyltransferase 2): Potency 19952.6 nM
- KDM4E (lysine demethylase 4E): Potency 12589.3 nM
- NPC1 (NPC intracellular cholesterol transporter 1): Potency 5804.8 nM
- PKM (pyruvate kinase M1/2): Potency 25118.9 nM
- RAB9A (RAB9A, member RAS oncogene family): Potency 5011.9 nM
- SMN1; SMN2: Potency 12589.3 nM
- THPO (thrombopoietin): Potency 1000.0 nM
- TP53 (tumor protein p53): Potency 12589.3 nM

Compound: MPEP
